Disease: Efavirenz central nervous system toxicity
Species: Rattus norvegicus
Database: Rat Genome Database disease ontology annotations
Description: This disease is a side effect of highly active antiretroviral therapy (HAART) for acquired immunodeficiency syndrome (AIDS). Efavirenz is a non-nucleoside reverse transcriptase inhibitor that may cause CNS side effects, including dizziness, insomnia, impaired concentration, somnolence, and abnormal dreams.
Identifier: DOID:9001273
Synonyms: CYP2B6-RELATED DISORDER
Parent terms: is a inherited metabolic disorder; is a Drug-Related Side Effects and Adverse Reactions
Evidence codes: ISO sequence orthology

Genes annotated directly (1):
- Cyp2b3 (cytochrome P450, family 2, subfamily b, polypeptide 3): ISO from ClinVar PMID:15622315 | susceptibility, ISO from OMIM
